GO term: positive regulation of TORC1 signaling
Species: Drosophila melanogaster
Database: Gene Ontology annotations
Description: Any process that activates or increases the frequency, rate or extent of TORC1 signaling.
Identifier: GO:1904263
Synonyms: positive regulation of TORC1 signal transduction; up regulation of TORC1 signal transduction; up regulation of TORC1 signaling; up-regulation of TORC1 signal transduction; up-regulation of TORC1 signaling; upregulation of TORC1 signal transduction
Parent terms: is a positive regulation of TOR signaling; is a regulation of TORC1 signaling
Regulates: positively regulates TORC1 signaling
Aspect: biological process
Evidence codes: IBA biological aspect of ancestor; IDA direct assay; IEA electronic annotation; IGI genetic interaction; IMP mutant phenotype; NAS non-traceable author statement; TAS traceable author statement

Genes annotated directly (36):
- Akt (Akt kinase): acts upstream of, IMP PMID:28829944
- AMPKalpha (AMP-activated protein kinase alpha subunit): involved in, IMP (part of positive regulation of cell population proliferation) PMID:36899949
- BHD (Birt-Hogg-Dube): involved in, IBA
- Cdk4 (Cyclin-dependent kinase 4): involved in, IGI with CycD PMID:28829944; IGI with CycD, E2f1 PMID:28829944; IMP PMID:28829944
- CycD (Cyclin D): involved in, IGI with E2f1, Cdk4 PMID:28829944; IGI with Cdk4 PMID:28829944; IMP PMID:28829944
- drk (downstream of receptor kinase): involved in, IMP PMID:23878397
- Duba (Deubiquitinating enzyme A): involved in, IBA
- hppy (happyhour): involved in, IGI with mTor PMID:21267071; IGI with RagC-D PMID:21267071; IGI with path PMID:21267071; IGI with slif PMID:21267071; 3 more
- InR (Insulin-like receptor): involved in, IMP PMID:28829944
- Lamtor1 (Late endosomal/lysosomal adaptor, MAPK and MTOR activator 1): involved in, IMP PMID:20381137; IMP PMID:28829944
- Lamtor2 (Late endosomal/lysosomal adaptor, MAPK and MTOR activator 2): involved in, IMP PMID:20381137; IBA
- Lamtor3 (Late endosomal/lysosomal adaptor, MAPK and MTOR activator 3): involved in, IMP PMID:20381137; IBA
- Lamtor4 (Late endosomal/lysosomal adaptor, MAPK and MTOR activator 4): involved in, IMP PMID:22980980
- Lamtor5 (Late endosomal/lysosomal adaptor, MAPK and MTOR activator 5): involved in, IMP PMID:22980980; IMP PMID:28829944; IBA
- Lkb1 (Lkb1 kinase): involved in, IMP (part of positive regulation of cell population proliferation) PMID:36899949
- Lnk (Lnk): involved in, IMP PMID:23878397
- melt (melted): involved in, IMP PMID:16054033
- mio (missing oocyte): involved in, IMP PMID:25512509; IMP PMID:28829944; IBA
- mnb (minibrain): involved in, IGI with Rheb PMID:39436397
- Mo25 (Mo25): involved in, TAS PMID:36899949
- Nup44A (Nucleoporin at 44A): involved in, IMP PMID:25512509; IBA
- pHCl-2 (pH-sensitive chloride channel 2): involved in, IMP PMID:32269334
- Pi3K92E (Phosphatidylinositol 3-kinase 92E): involved in, IMP PMID:28829944
- Pvr (PDGF- and VEGF-receptor related): involved in, IMP PMID:23878397
- PVRAP (PVR adaptor protein): involved in, IMP PMID:23878397
- RagA-B (Ras-related GTP binding A/B): involved in, IMP PMID:28829944; NAS PMID:39513902; IBA
- RagC-D (Ras-related GTP binding C/D): involved in, IMP PMID:28829944; NAS PMID:39513902; IBA; IEA
- Ras85D (Ras oncogene at 85D): involved in, IMP PMID:23878397
- Rheb (Ras homolog enriched in brain): involved in, IMP PMID:16627617; IMP PMID:21951762; IMP PMID:22319582; IDA PMID:22493059; 2 more
- Shc (SHC-adaptor protein): involved in, IMP PMID:23878397
- Socs16D (Suppressor of Cytokine Signaling at 16D): involved in, IMP PMID:23878397
- Stlk (Ste20-like kinase): involved in, TAS PMID:36899949
- Usp32 (Ubiquitin specific protease 32): involved in, IBA
- wcy (wacky): involved in, IMP PMID:26812014; IBA
- Wdr24 (WD repeat domain 24): involved in, IMP PMID:27166823; IBA
- Wdr59 (WD repeat domain 59): involved in, IMP PMID:36577058; IBA

Complexes and other annotated entities (1):
- RAG guanosine triphosphatase complex: involved in, NAS PMID:39513902
